# inviable swollen curved vegetative cell

Organism: Schizosaccharomyces pombe
Source: PomBase single-locus phenotype annotations

A cell morphology phenotype in which a vegetatively growing cell is inviable, has a larger volume than normal, and is curved along the long axis. In a curved cell, the long axis follows a smooth bend rather than a straight line. In a swollen cell, both length and diameter may be greater than normal, although the cell is only considered elongated if the length:diameter ratio is also greater than normal.

Genes whose perturbation gives this phenotype (1):
- rtp1 (RNA polymerase II nuclear import protein Rtp1): rtp1delta (deletion, microscopy) PMID:23697806

Identifier: FYPO:0002230
Synonyms: inviable curved cell with increased cell volume; inviable swollen curved cell; inviable swollen curved cell during vegetative growth; inviable swollen curved inviable cell; lethal; swollen curved vegetative cell
Parent terms: is a inviable curved vegetative cell; is a inviable swollen vegetative cell with abnormal cell shape
